Set: E-cadherin signaling in the nascent adherens junction
Species: Homo sapiens
Database: Harmonizome dataset PID Pathways
Link: http://public.ndexbio.org/#/network/aef0d8c2-6191-11e5-8ac5-06603eb7f303
Set type: pathway
Association: protein-pathway associations from curated pathways
Measurement: association by literature curation

Genes (38):
ABI1, AKT1, AP1M1, ARF6, CCND1, CDC42, CDH1, CRK, CSNK2A1, CSNK2A2, CSNK2B, CTNNA1, CTNNB1, CTNND1, CTTN, CYFIP2, DLG1, ENAH, IQGAP1, ITGAE, ITGB7, JUP, KLHL20, NCKAP1, NME1,
PIK3CA, PIK3R1, PIP5K1C, RAC1, RAP1A, RAP1B, RAPGEF1, RHOA, SRC, TIAM1, TJP1, VAV2, WASF2
